microRNA set: mir-3132
Species: Homo sapiens
Database: miEAA, miRBase Family precursor

microRNAs (1):
- hsa-mir-3132
